Organism: Homo sapiens
Source: Enrichr library Jensen DISEASES
Set type: genes associated with a disease
Resource: http://diseases.jensenlab.org/

Genes (10):
SMAD3, ACTA2, PRKG1, MYLK, COL3A1, MYH11, MFAP5, TGFBR1, TGFB2, FBN1

Set: Aortic aneurysm
